Cell type: Myocytes, Brain
Species: Homo sapiens
Database: singleCellBase
Papers: Deconstructing Stepwise Fate Conversion of Human Fibroblasts to Neurons by MicroRNAs
Tissue: Brain

Markers, PMID 32961143 (5):
- ACTA1 (actin alpha 1, skeletal muscle)
- MYH3 (myosin heavy chain 3)
- MYO18B (myosin XVIIIB)
- MYOD1 (myogenic differentiation 1)
- MYOG (myogenin)
